JADE1
Homo sapiens, miEAA, miRTarBase mature

microRNAs (16):
hsa-miR-324-3p, hsa-miR-4680-3p, hsa-miR-342-5p, hsa-miR-219a-2-3p, hsa-miR-5187-3p, hsa-miR-6854-5p, hsa-miR-8068, hsa-miR-192-5p, hsa-miR-4427, hsa-miR-145-5p, hsa-miR-124-3p, hsa-miR-3934-3p, hsa-miR-219b-3p, hsa-miR-5010-3p, hsa-miR-155-5p, hsa-miR-21-5p
